# negative regulation of protein import into nucleus

Organism: Xenopus laevis
Source: Gene Ontology annotations
Aspect: biological process
Evidence codes: ISS sequence or structural similarity

Any process that stops, prevents, or reduces the frequency, rate or extent of the movement of proteins from the cytoplasm into the nucleus.

Genes annotated directly (1):
- mdfic.S (MyoD family inhibitor domain containing S homeolog): acts upstream of or within, ISS

Identifier: GO:0042308
Synonyms: down regulation of protein import into nucleus; down-regulation of protein import into nucleus; downregulation of protein import into nucleus; negative regulation of protein import into cell nucleus; negative regulation of protein transport from cytoplasm to nucleus; negative regulation of protein-nucleus import
Parent terms: is a regulation of protein import into nucleus; is a negative regulation of nucleocytoplasmic transport; is a negative regulation of intracellular protein transport; is a negative regulation of protein localization to nucleus
Regulates: negatively regulates protein import into nucleus
